Gene set: hsa-miR-4710
Species: Homo sapiens
Database: Harmonizome dataset TargetScan Predicted Nonconserved microRNA Targets
Link: http://www.targetscan.org/cgi-bin/targetscan/vert_70/targetscan.cgi?mirg=hsa-miR-4710
Set type: microRNA
Association: target gene-microRNA associations predicted using nonconserved miRNA seed sequences
Measurement: association by computational motif search

Genes (501):
CCDC80, BEST1, HGF, HSFY2, HSFY1, HTR5A, UBR2, BHMT2, EIF2A, HSPD1, GRAPL, HBEGF, METTL4, LIAT1, RPP30, HSD17B3, MYOZ1, EPHB1, FAM135B, SAYSD1, NETO1, RAB38, HOXD3, REEP3, AVPI1,
CDCA7L, PLEKHA8, PCDH1, PRRX1, SEC22A, C2CD4B, CCK, EPO, SERPINB13, LOC100130451, POLR3F, HNF4A, STC1, PAK3, SPANXN5, SHTN1, RECK, SF3A3, WFDC12, SARM1, CD48, GABRR2, VASH2, TTC9B, FGF14,
LGALS3BP, ANGPTL2, ESYT3, TRPM4, S100A12, MFN1, SMIM20, GEMIN5, CERKL, ZNF776, GNAT1, C11orf58, SNAP29, TNFRSF13C, RAPSN, WDR55, CD160, STK36, SYNPR, SRSF10, NOTCH3, ROBO4, ATXN7L1, RIMBP3, WIPI1,
FBRS, TXNDC17, OLFM1, RIMBP3C, HSPA12A, RIMBP3B, EDEM1, CCDC140, MIF4GD, C5orf63, PDZD9, TMEM143, TMEM253, RAD18, TMEM175, CREM, OTUD6A, BBS1, MAF, PEX3, SLC22A20P, BSDC1, CYP7A1, VANGL2, CD4,
C10orf90, TPX2, CACTIN, FGFR2, TRIL, CLPB, EXOC4, IGFN1, MED17, C8orf58, CRTC2, HMGA1, YAF2, TMEM184B, FBXL19, ZNF470, IPO7, SMPDL3B, GRIP2, ITIH6, SH2D3C, RPH3A, SOWAHD, EIF4ENIF1, TRIB1,
DMWD, GRM6, AKNA, ARMC5, ASRGL1, KIF3C, ALDH3A1, ATOSB, C2CD2, CCL21, GBP5, SPEF2, SYT7, NID1, LRRC18, SMARCC2, PGLYRP3, MBD1, NKX2-5, EPX, IL22RA1, TFPI, ILRUN, TIMM22, FOXD4L4,
FOXD4L5, PSKH1, COX6B2, FOXD4L6, FOXD4L1, FOXD4L3, PPM1F, C11orf21, CARD14, IPO11, RHBG, MICALL1, TERT, DCAF1, RERE, MPIG6B, CCDC59, CXCL14, CRIP2, CLDN9, TRIM8, CENPA, UVRAG, MOB3A, NFS1,
TTLL6, SAXO2, KRT80, PRRC2B, PTPN18, HIBADH, UNC45A, ACADS, NSFL1C, QTGAL, P3H4, CNTN2, IFFO2, CMIP, GTPBP1, KBTBD4, DNAAF3, EIF4E1B, LRP4, CHRNA7, NSD2, ALDH4A1, MS4A15, C15orf62, DUSP18,
EHD1, FBXO30, ENDOU, SAE1, CCDC198, DBF4B, MRPL35, ABT1, LIMS2, CHRFAM7A, NRM, DISC1, EIF2AK3, MAPKBP1, DUSP26, MXD1, LTBP2, SLC38A10, TNNI2, KHDRBS2, RALGPS1, ZNF667, RNF24, STX1A, TLCD3B,
FAT2, RPH3AL, SLC16A3, LRRC75A, GAS6, SERPINB9, APBA2, CNFN, GULP1, LINC01465, PMP2, CPM, TMEM217, FNTB, CLIC4, RGS11, PDK2, ZNF621, ZNF609, CYP1A2, CTDSP2, RTL8B, CACNA1S, TGM2, CHURC1-FNTB,
TECPR1, MIMS2, PRKX, PRAF2, LRRC38, MSANTD1, SASH3, TRPM5, GART, NOL6, LEFTY1, TECPR2, APLP1, CLDN2, CAMKV, TSPAN11, ZNF875, TMEM109, RNMT, ADAM33, NTRK3, TTC23, TFCP2L1, AACS, SERF2,
MTF1, AAR2, BAP1, LINC02875, SURF4, APOBEC3F, TP63, ELP1, PPP3R2, GCM1, KLF11, TIMP3, CYP26B1, CD302, HIF3A, DPH1, LY75-CD302, SAMD14, TNFRSF1A, WDR89, ECT2L, POPDC1, CASP7, KCNJ4, SLAMF8,
APOBEC3D, HOMER1, ABR, NFKBIA, SEMA4B, ZNF282, TTLL12, PAG1, ADGRF2P, MAPK14, PEF1, CABP7, NRIP2, ADGRA2, CAMK2A, ZNF548, PHF2, RGS3, ULK1, TMEM254, SLC25A23, SCNN1G, CC2D2A, PGAP3, TFAP2A,
SPTBN2, NPPA, NT5C3A, PIGT, YJU2, NPEPPS, HDAC5, SOX7, TAF5L, IGHMBP2, ZNF732, TMEM97, OR2H1, BAHD1, ECHDC2, KMT5C, CCNY, KHDRBS3, BPIFA1, USP24, NFE2L3, FYCO1, PPP1R1B, FAM168B, ALX4,
ACTN4, ZNF705D, UCP3, ZNF225, MAOB, HS6ST1, TMEM94, LPIN2, COL6A1, KLHDC1, TRIOBP, MCCD1, TMCO5A, NAALADL2, KIAA0319L, SLC35G3, MUC21, RPL13A, GPX5, SLK, LINGO1, PFAS, AMMECR1, ZNF778, TVP23A,
DNAJC11, GRIPAP1, GBA2, FAM228A, IRF9, LZTS1, ANKMY2, RUFY2, DENR, AARS2, MFSD6, ZNF324B, MAD1L1, CFAP100, SMDT1, PITPNM3, PBX3, ZNF518B, SP2, SLC25A29, CENPS-CORT, FAM131B, CFAP74, NF1, POLD3,
TATDN2, CDK15, CAMKMT, MPO, GANC, CERS1, CACNA1H, RHOQ, CLSTN2, DUOX1, NFKBIE, DOK5, ARHGEF35, RAPGEF1, DUSP7, DELE1, ASIC1, ZNF549, TIRAP, HSPA4, ZPR1, ALKBH4, VPS9D1, RNF157, SLC26A7,
MCMBP, PTGFRN, LIPH, ETV7, ST8SIA3, STK32B, HRH4, MSANTD2, XYLT2, TCTN3, MTHFSD, SLC5A7, ZNF268, ACTR1B, MDFIC, SLC22A5, CCDC68, SNAPC2, JDP2, CAPZA2, KYAT1, LRPAP1, PCNX1, SPN, POM121,
RANBP3, GGPS1, GPR78, ZFYVE28, PAK1, RGS7BP, PCNT, HPN, PAX8, NPM1, SLC15A2, B4GALNT1, ZNF562, SQSTM1, ADD3, SDK2, TG, GIMAP4, ARHGEF11, SPATA31D4, DAGLA, ENHO, BMP1, FBXO2, CTXN2,
ELMO1, ERVFRD-1, TNFRSF19, FAM222B, IKZF4, MORC4, SLC10A1, SPATA31D3, NRXN2, POGLUT1, TLR9, ZC4H2, CBX7, WNT7B, MRPL52, XKR5, SHISA5, ZNF215, AOPEP, PVR, TBC1D2, ANAPC15, FAM89B, SEPTIN9, HUWE1,
LRRTM3
